Superficial Spreading Malignant Melanoma Of Skin
Homo sapiens, Harmonizome dataset DisGeNET Gene-Disease Associations

Link: https://www.disgenet.org/browser/0/1/0/C0334438
Set type: disease
Association: gene-disease associations curated from genetic association studies
Measurement: genetic association by data aggregation from genome-wide association and other genetic association studies

Genes (23):
CXCL8 MDM2 KIR2DL3 IL1B KIT IFNG CDKN2A YAP1 NF1 PLD1 ZNF668 BRAF VIP ALDH7A1 MTAP NRAS TP53 NPY FABP7 E2F4 CCND1 TAFAZZIN TFAP2A
